microRNA set: negative regulation of PERK-mediated unfolded protein response (GO:1903898)
Species: Mus musculus
Database: miEAA, GO Annotations indirect mature

microRNAs (9):
mmu-miR-324-3p, mmu-miR-344d-3p, mmu-miR-344e-3p, mmu-miR-369-3p, mmu-miR-374b-5p, mmu-miR-410-3p, mmu-miR-466f-3p, mmu-miR-467f, mmu-miR-669f-3p
